Organism: Canis lupus familiaris
Source: Gene Ontology annotations
Aspect: biological process
Evidence codes: IEA electronic annotation; ISS sequence or structural similarity

Genes annotated directly (2):
- CTNNB1 (catenin beta 1): involved in, IEA; ISS
- EGF (epidermal growth factor): involved in, IEA

Further genes annotated to more specific terms (10):
- ACTN2 (actinin alpha 2)
- CACHD1 (cache domain containing 1)
- COMMD1 (copper metabolism domain containing 1)
- GOPC (golgi associated PDZ and coiled-coil motif containing)
- GPM6B (glycoprotein M6B)
- NEDD4L (NEDD4 like E3 ubiquitin protein ligase)
- STX4 (syntaxin 4)
- TAX1BP3 (Tax1 binding protein 3)
- TMEM35A (transmembrane protein 35A)
- TNF (tumor necrosis factor)

GO term: regulation of protein localization to cell surface
Any process that modulates the frequency, rate or extent of protein localization to the cell surface.
Identifier: GO:2000008
Synonyms: regulation of protein localisation at cell surface; regulation of protein localization at cell surface
Parent terms: is a regulation of protein localization
Regulates: regulates protein localization to cell surface
Child terms with annotated genes: negative regulation of protein localization to cell surface (6); positive regulation of protein localization to cell surface (4)
